# holoprosencephaly

Organism: Homo sapiens
Source: Rat Genome Database disease ontology annotations
Evidence codes: EXP inferred from experiment; IAGP association of genotype and phenotype; ISO sequence orthology; ISS sequence or structural similarity; TAS traceable author statement

A congenital nervous system abnormality characterized by failed or incomplete separation of the forebrain early in gestation; it is accompanied by a spectrum of characteristic craniofacial anomalies.

Genes annotated directly (28):
- GLI2 (GLI family zinc finger 2): EXP from CTD PMID:27585885; IAGP from ClinVar; IAGP from ClinVar PMID:25741868
- DISP1 (dispatched RND transporter family member 1): IAGP from ClinVar; IAGP from ClinVar PMID:25741868
- CHD7 (chromodomain helicase DNA binding protein 7): IAGP from ClinVar PMID:25741868
- CDON (cell adhesion associated, oncogene regulated): IAGP from ClinVar PMID:20301702
- NOSIP (nitric oxide synthase interacting protein): ISS from MouseDO
- SUFU (SUFU negative regulator of hedgehog signaling): IAGP from ClinVar PMID:24728327
- SIX3 (SIX homeobox 3): EXP from CTD PMID:10369266; IAGP from ClinVar; IAGP from ClinVar PMID:10369266; 2 more
- FGFR1 (fibroblast growth factor receptor 1): IAGP from ClinVar; IAGP from ClinVar PMID:12627230; IAGP from ClinVar PMID:25741868
- LAMA5 (laminin subunit alpha 5): IAGP from ClinVar PMID:25741868
- FOXH1 (forkhead box H1): IAGP from ClinVar; IAGP from ClinVar PMID:18538293; IAGP from ClinVar PMID:25741868; 1 more
- PGAP1 (post-GPI attachment to proteins inositol deacylase 1): ISS from MouseDO
- TWSG1 (twisted gastrulation BMP signaling modulator 1): EXP from CTD PMID:15013800
- BOC (BOC cell adhesion associated, oncogene regulated): IAGP from ClinVar PMID:28677295
- FGF8 (fibroblast growth factor 8): IAGP from ClinVar; IAGP from ClinVar PMID:18596921; IAGP from ClinVar PMID:22399515; 3 more
- CREB1 (cAMP responsive element binding protein 1): ISO PMID:18338389
- ARID1A (AT-rich interaction domain 1A): IAGP from ClinVar PMID:25741868
- SHH (sonic hedgehog signaling molecule): EXP from CTD PMID:15107988; IAGP from ClinVar; IAGP PMID:10441331; 9 more | treatment, ISO PMID:18338389
- NODAL (nodal growth differentiation factor): EXP from CTD PMID:23264560; IAGP from ClinVar; IAGP from ClinVar PMID:19064609; 4 more
- CC2D2A (coiled-coil and C2 domain containing 2A): IAGP from ClinVar PMID:16199547; IAGP from ClinVar PMID:25741868
- GAS1 (growth arrest specific 1): EXP from CTD PMID:17525797
- PTCH1 (patched 1): IAGP PMID:11941477; IAGP from ClinVar PMID:25741868
- CRIPTO (cripto, EGF-CFC family member): EXP from CTD PMID:12073012
- PIGN (phosphatidylinositol glycan anchor biosynthesis class N): ISS from MouseDO
- TUBB3 (tubulin beta 3 class III): IAGP from ClinVar PMID:25741868
- TGIF1 (TGFB induced factor homeobox 1): EXP from CTD PMID:16705179; IAGP from ClinVar; IAGP PMID:10835638
- ZIC2 (Zic family zinc finger 2): IAGP from ClinVar; IAGP from ClinVar PMID:11285244; IAGP PMID:22847929; 3 more
- NPTN (neuroplastin): IAGP from ClinVar PMID:25741868
- DLL1 (delta like canonical Notch ligand 1): IAGP from ClinVar PMID:28492532

Genes annotated directly: IAGP from ClinVar (4):
CACNA1C, KMT2D, MATN4, STAG2

Further genes annotated to more specific terms (11):
- CEP290 (centrosomal protein 290)
- CNOT1 (CCR4-NOT transcription complex subunit 1)
- GPKOW (G-patch domain and KOW motifs)
- LAMA1 (laminin subunit alpha 1)
- NSD1 (nuclear receptor binding SET domain protein 1)
- PKD2 (polycystin 2, transient receptor potential cation channel)
- PLCH1 (phospholipase C eta 1)
- POMT2 (protein O-mannosyltransferase 2)
- PRRX1 (paired related homeobox 1)
- TP53BP2 (tumor protein p53 binding protein 2)
- TRAPPC10 (trafficking protein particle complex subunit 10)

Identifier: DOID:4621
Synonyms: alobar holoprosencephalies; alobar holoprosencephaly; arhinencephalies; Arhinencephaly; DeMyer sequence; Holoprosencephalies
Parent terms: is a chromosomal disease; is a syndrome; is a congenital nervous system abnormality; is a Agenesis of Corpus Callosum; is a Multiple Abnormalities; is a Craniofacial Abnormalities
Child terms with annotated genes: agnathia-otocephaly complex (3); chromosome 1q41-q42 deletion syndrome (3); Holoprosencephaly 13, X-linked (1); holoprosencephaly 12 (1); holoprosencephaly 2 (2); holoprosencephaly 9 (5); holoprosencephaly 3 (1); holoprosencephaly 7 (2); holoprosencephaly 11 (1); holoprosencephaly 5 (1); holoprosencephaly 4 (1); holoprosencephaly 1 (1); X-linked Microhydranencephaly (1); Holoprosencephaly 14 (1); Holoprosencephaly, Ectrodactyly, and Bilateral Cleft Lip/Palate (1); Holoprosencephaly 10 (2)
